Organism: Homo sapiens
Source: Harmonizome dataset NURSA Protein Complexes
Set type: protein complex
Association: protein-protein complex associations by identification of protein in complex recovered using IP-MS
Measurement: protein complex by immuno-precipitation followed by mass spectrometry

Genes (31):
ELL2, TUBB, FNDC11, MLLT1, TUBB2A, HSPA8, EXOSC4, DSG1, RBBP7, TUBA3E, SPTAN1, TUBB6, NUCLEOLIN, EAF1, DCD, CCNT1, NPM1, TOP2A, FGR, RPS8, LOC100130283, RUVBL2, MATR3, HSPA6, DDX21,
HSPA2, HSPA5, AFF1, AFF4, HNRNPU, NOP2

Set: BL9124 (ELL2)
